# Long QT syndrome 1

Organism: Homo sapiens
Source: Enrichr library Rare Diseases GeneRIF Gene Lists
Set type: genes associated with a disease
Resource: https://www.ncbi.nlm.nih.gov/gene/about-generif

Genes (12):
- AKAP9 (A-kinase anchoring protein 9)
- DERL1 (derlin 1)
- KCNE1 (potassium voltage-gated channel subfamily E regulatory subunit 1)
- KCNE2 (potassium voltage-gated channel subfamily E regulatory subunit 2)
- KCNH2 (potassium voltage-gated channel subfamily H member 2)
- KCNQ1 (potassium voltage-gated channel subfamily Q member 1)
- KCNQ4 (potassium voltage-gated channel subfamily Q member 4)
- MINK1 (misshapen like kinase 1)
- MYH7 (myosin heavy chain 7)
- MYLK2 (myosin light chain kinase 2)
- SCN5A (sodium voltage-gated channel alpha subunit 5)
- TMEM70 (transmembrane protein 70)
